Organism: Homo sapiens
Source: Harmonizome dataset GeneRIF Biological Term Annotations
Set type: biological term
Association: gene-biological term associations from literature-supported statements describing functions of genes
Measurement: association by literature curation

Genes (29):
- ABCG2 (ATP binding cassette subfamily G member 2 (JR blood group))
- AMACR (alpha-methylacyl-CoA racemase)
- BCL2 (BCL2 apoptosis regulator)
- BRAF (B-Raf proto-oncogene, serine/threonine kinase)
- CHGA (chromogranin A)
- EGFR (epidermal growth factor receptor)
- ERBB2 (erb-b2 receptor tyrosine kinase 2)
- ERG (ETS transcription factor ERG)
- ESR1 (estrogen receptor 1)
- IGF2BP3 (insulin like growth factor 2 mRNA binding protein 3)
- KRAS (KRas proto-oncogene, GTPase)
- LGALS3 (galectin 3)
- MIR146B (microRNA 146b)
- MIR155 (microRNA 155)
- MIR197 (microRNA 197)
- MIR21 (microRNA 21)
- MIR221 (microRNA 221)
- MIR222 (microRNA 222)
- MIR328 (microRNA 328)
- MKI67 (marker of proliferation Ki-67)
- MYC (MYC proto-oncogene, bHLH transcription factor)
- NCAM1 (neural cell adhesion molecule 1)
- NLRC4 (NLR family CARD domain containing 4)
- PIK3CA (phosphatidylinositol-4,5-bisphosphate 3-kinase catalytic subunit alpha)
- S100P (S100 calcium binding protein P)
- TERT (telomerase reverse transcriptase)
- TP53 (tumor protein p53)
- TP63 (tumor protein p63)
- XIAP (X-linked inhibitor of apoptosis)

Gene list: needle
A needle-shaped leaf (as of a conifer). (BRENDA Tissue and Enzyme Source Ontology, BTO_0000917)
